Organism: Mus musculus
Source: Gene Ontology annotations
Aspect: biological process
Evidence codes: IBA biological aspect of ancestor; IEA electronic annotation; ISO sequence orthology; ISS sequence or structural similarity

Genes annotated directly (1):
- Gtf2b (general transcription factor IIB): involved in, ISS; IBA; IEA; ISO

GO term: transcriptional start site selection at RNA polymerase II promoter
Any process involved in the selection of the specific location within the template strand of an RNA polymerase II promoter for hybridization of the cognate ribonucleotides and formation of first phosphodiester bond within the nascent transcript.
Identifier: GO:0001174
Parent terms: is a DNA-templated transcriptional start site selection; part of transcription initiation at RNA polymerase II promoter
